Organism: Danio rerio
Source: Gene Ontology annotations
Aspect: biological process
Evidence codes: ISS sequence or structural similarity

Genes annotated directly (1):
- abcb7 (ATP binding cassette subfamily B member 7): involved in, ISS

GO term: iron-sulfur cluster export from the mitochondrion
The directed movement of iron sulfur clusters from inside the mitochondrion into the cytosol by crossing the inner mitochondrial membrane.
Identifier: GO:0140466
Parent terms: is a iron-sulfur cluster transmembrane transport
